Organism: Mus musculus
Source: Enrichr library CellMarker 2024
Set type: marker genes of a cell type
Resource: http://bio-bigdata.hrbmu.edu.cn/CellMarker/

Genes (9):
- Lrig1 (leucine-rich repeats and immunoglobulin-like domains 1)
- Olfm4 (olfactomedin 4)
- Smoc2 (SPARC related modular calcium binding 2)
- Msi1 (musashi RNA-binding protein 1)
- Tnfrsf19 (tumor necrosis factor receptor superfamily, member 19)
- Hopx (HOP homeobox)
- Mex3a (mex3 RNA binding family member A)
- Bmi1 (Bmi1 proto-oncogene, polycomb ring finger)
- Lgr5 (leucine rich repeat containing G protein coupled receptor 5)

Gene set: Stem Cell Intestine Mouse
